positive regulation of protein transport
Arabidopsis thaliana, Gene Ontology annotations

Any process that activates or increases the frequency, rate or extent of the directed movement of a protein into, out of or within a cell, or between cells, by means of some agent such as a transporter or pore.

Identifier: GO:0051222
Synonyms: up regulation of protein transport; up-regulation of protein transport; upregulation of protein transport
Parent terms: is a positive regulation of transport; is a regulation of protein transport; is a positive regulation of protein localization; is a positive regulation of establishment of protein localization
Regulates: positively regulates protein transport
Child terms with annotated genes: positive regulation of protein secretion (2); positive regulation of intracellular protein transport (2); positive regulation of protein import into chloroplast stroma (4)
Aspect: biological process
Evidence codes: IMP mutant phenotype

Genes annotated directly (1):
- VTI13 (vesicle transport V-snare 13): involved in, IMP PMID:24737717

Further genes annotated to more specific terms (8):
CJD1, AT4G32250, AT3G05940, AT2G20920, BIN2, AMSH3, CDF1, AT5G26740
